Organism: Homo sapiens
Source: DisGeNET, all sources
Class: Congenital Abnormality

Score 0.1 to 0.3 (4):
DVL2, HSPG2, CFC1, CFC1B

Score below 0.1, mostly text-mined (6):
MED13L, DNMT1, HIF1A, TSC1, MED12, MED30

Disease: Discordant ventriculoarterial connection
UMLS: C3536741
